# Prr5l

Organism: Mus musculus
Source: miEAA, miRTarBase mature

microRNAs (9):
mmu-miR-207 mmu-miR-29a-3p mmu-miR-29b-3p mmu-miR-29c-3p mmu-miR-3097-3p mmu-miR-329-3p mmu-miR-362-3p mmu-miR-466g mmu-miR-717
